# peptide cross-linking (GO:0018149)

Organism: Rattus norvegicus
Source: miEAA, GO Annotations indirect mature

microRNAs (3):
- rno-miR-181a-5p
- rno-miR-29b-3p
- rno-miR-218a-5p
